Organism: Danio rerio
Source: FishEnrichr library GO Biological Process GeneRIF Predicted zscore
Set type: genes predicted for the term from their co-expression with genes already linked to it

Genes (99):
ahi1 akap12b apela asb11 aspm atp2b1a bmp2b bmp4 bmp7a brd2a ccnd1 cdc25b cdk9 cdkl1 cdt1 cdx4 cenpw cep72 cetn4 cfap53 chd7 chrd ctcf cxcr4a daw1
ddx27 ddx39ab dkc1 dld dmrt1 dnaaf4 drc4 dvl2 dzip1 dzip1l elavl1a elavl2 esco2 etv4 etv5b ezh2 fbl foxa3 foxh1 foxi1 gbx1 gsc gsdf has2 hdac1
her1 her7 hes6 id1 ift54 ift56 kif17 lft1 mych ncln nipblb nusap1 odad3 pip5k1aa plrg1 pnrc2 pou5f3 rac1a rap1aa rasl11b ruvbl2 sae1 sall4 slc16a1b slc2a10
slc43a1a smarca4a smo snai1a snu13b snw1 sox11b sox19a sox3 sp5l ssrp1a stm sycp1 szl tdgf1 tmem67 tor1 ttk ttll3 vox vrtn wee1 wnt11 zic1

Gene set: roof plate formation (GO:0021509)
